Transcription factor: SOX1 (SRY-box transcription factor 1)
Species: Homo sapiens
Database: ChEA3 tissue library, lymphatic
Content: genes co-expressed with the factor in samples of this tissue

Co-expressed genes (300):
REXO1L6P VN1R69P RP11-272P10.3 YPEL5P3 FAM166AP2 CUL4AP1 AKIRIN1P1 RP11-447H19.2 ATOH1 C2orf69P3 LUZP4 AL357140.1 RP11-551G24.3 DYNLL1P1 RP11-321E2.7 UNCX SOD2P1 AC004022.8 AC136352.2 CTC-575C13.4 SAGE2P NEUROD4 GRXCR1 UBE2V1P11 RP11-321E2.9
MTND5P8 ZNF859P AL356806.3 MTND1P35 CRIPTOP2 RP3-481A17.1 RP11-321E2.8 RP11-311D14.1 OR4C13 SALL3 CCER2 C18orf63 HMGB1P46 AC092568.1 AK4P6 ADAM24P OR4D9 XPOTP1 OSBPL9P2 RP11-713C19.2 RP11-568G20.2 MTCO1P21 AC104131.1 SGO1P1 CEACAMP11
KCTD9P3 RP5-837M10.1 RP1-136J15.5 RP1-203P18.1 OR7C1 PAICSP4 AP000361.2 RPL18AP15 RP11-552O4.2 SHC1P1 POU4F2 VTI1BP4 USH2A CBLL2 GAPDHP24 RP11-25J3.2 CICP9 KCND2 RP11-249L21.4 KCNJ18 IRX2 RP11-560B16.5 AC009948.7 FAM90A17 EZH2P1
SHISAL2B PTTG3P CLK2P1 RPS3AP39 BARHL1 RAC1P4 CDK5R2 RP11-65E22.2 ZNF479 SEZ6L RAX ZNF536 RP11-234A1.1 RP11-656G20.1 POU1F1 SLC31A1P1 TFAP2B RP11-666O2.4 RP6-159A1.2 SNRPD2P1 SKA2P1 MTND3P22 BCRP7 CELF3 PSAPL1
KRT18P20 SPMAP2 HNRNPH1P3 KCNMB3P1 ACTL6B RP4-792G4.3 DNAJB3P CTC-441N14.4 THAP12P1 ZMAT4 ELOA3BP AC016734.2 BRAFP1 RP11-697H10.1 RP11-20I20.1 DUX4L32 RP11-301G23.1 RBFOX1 SLITRK1 MTCO3P43 SPATA46 RP11-211A18.2 LRTM2 TMEM25 SINHCAFP2
PCDH8 YWHAEP5 NACA2 RP13-638C3.6 ESRRG RP4-614C10.1 CHCHD2P6 PRDX1P1 ASIC4 MSI1 RP13-492C18.2 FDPSP2 POLR3DP1 RP1-4G17.5 RP11-160C18.2 AC005477.1 ADAM11 TCP10L3 HEPACAM2 PKIB PCDHB18P ISL1 TPI1P1 PANX3 CEACAMP10
RPS3AP34 EIF4BP2 SSX9P HNRNPCP6 TTLL8 USH1G ZIM2 RP1-99E18.2 BCO1 ELAVL3 CD164L2 HMGB1P11 INSM1 CHST9 KLHL10 PCNPP5 RP1-179P9.3 PSG6 SEMA3E SLC13A1 SYT8 BEST2 AQP10 SLC47A2 RP11-475E11.9
KRT36 PBOV1 CNPY1 YWHAZP4 CYCSP48 CYP2D8P RP11-101E3.5 PCLO SLC8A2 LDHAL6FP AHCYP4 FCN2 RP11-240E2.2 RCOR2 TMEM253 RPL7P11 LMOD2 IGFBPL1 SPHAR TAC3 CRHR2 RPS2P48 RP11-404F10.6 PHB1P5 RP11-529F4.1
AC021106.1 MTATP6P26 YBX1P1 ATRNL1 NANOGP1 DPY19L2P1 DBF4P1 RP11-79L9.2 ZNF676 MC2R CFAP61 HMGN2P3 FEM1A ELAVL4 NPM1P35 NRXN1 DPP10 NOTUM MSH4 POU5F1P4 ATP2B3 GRM8 PTPRQ STK32A ATF4P3
YWHAZP2 NHLH1 SPDYE7P RGS8 CHEK2P2 CNTNAP5 KCNQ2 ALLC SHC3 RP11-886H22.1 C12orf56 SERINC4 RRM2P3 AC104057.1 RP11-369K16.1 PSG9 CCDC187 RP11-488L18.1 DPPA4 DLX4 ZPR1P1 KLF2P4 TMEM215 SRRM3 KCNH6
SPATA2P1 REPS1 POU3F2 TTL AC234582.1 RP11-360O19.5 PSG1 ACRV1 RPH3A MYO15A ACAN ADGRA1 PDIA2 HNRNPA1P15 HTR1F CCNL1 TUBB8 AC145141.1 KCNH7 PCDHB12 NUFIP1P1 SMIM18 SSXP10 TMEM240 CAVIN4
VWC2 UNC79 AC000095.9 DACH1 RP11-522B15.6 ASB11 RP11-20I23.1 RP11-110J1.2 SPTBN4 TUBAP2 MYT1L TRIM45 CPNE6 HINT3 COL22A1 TEKT2 PCSK2 KCNB2 ADCYAP1 H4C12 CELSR2 CLEC18C MCOLN3 RP11-389C8.1 MTCO1P22
